# LMOD3

Organism: Homo sapiens
Source: miEAA, miRTarBase mature

microRNAs (34):
hsa-miR-1303, hsa-miR-193b-5p, hsa-miR-197-3p, hsa-miR-223-5p, hsa-miR-3155a, hsa-miR-3155b, hsa-miR-3170, hsa-miR-3187-3p, hsa-miR-335-5p, hsa-miR-3976, hsa-miR-411-5p, hsa-miR-4435, hsa-miR-4662a-5p, hsa-miR-4701-5p, hsa-miR-4716-5p, hsa-miR-4755-3p, hsa-miR-4781-3p, hsa-miR-483-5p, hsa-miR-484, hsa-miR-548aa, hsa-miR-548ap-3p, hsa-miR-548s, hsa-miR-548t-3p, hsa-miR-5587-5p, hsa-miR-5680,
hsa-miR-574-5p, hsa-miR-588, hsa-miR-633, hsa-miR-6801-5p, hsa-miR-6843-3p, hsa-miR-6848-3p, hsa-miR-6855-5p, hsa-miR-6867-5p, hsa-miR-6890-5p
